MP_STOMACH_INFLAMMATION
Mus musculus, MSigDB 2026.2.Mm, Mammalian Phenotype Ontology

local accumulation of fluid, plasma proteins, and leukocytes in the stomach

Exact source: MP:0001873

Members (31):
- Ocln (occludin)
- A4gnt (alpha-1,4-N-acetylglucosaminyltransferase)
- Top3b (topoisomerase (DNA) III beta)
- Sox2 (SRY (sex determining region Y)-box 2)
- Spdef (SAM pointed domain containing ets transcription factor)
- Olfm4 (olfactomedin 4)
- Lpo (lactoperoxidase)
- Ttc7 (tetratricopeptide repeat domain 7)
- Trex1 (three prime repair exonuclease 1)
- Ifng (interferon gamma)
- Rnf43 (ring finger protein 43)
- Smad3 (SMAD family member 3)
- Gast (gastrin)
- Sh3bp2 (SH3-domain binding protein 2)
- Slc9a2 (solute carrier family 9 (sodium/hydrogen exchanger), member 2)
- Runx3 (runt related transcription factor 3)
- Relb (Relb proto-oncogene, NFKB subunit)
- Sharpin (SHANK-associated RH domain interacting protein)
- Slc9a4 (solute carrier family 9 (sodium/hydrogen exchanger), member 4)
- Il18 (interleukin 18)
- Foxp3 (forkhead box P3)
- Aire (autoimmune regulator)
- Tgfb1 (transforming growth factor, beta 1)
- Xcl1 (chemokine (C motif) ligand 1)
- Slc33a1 (solute carrier family 33 (acetyl-CoA transporter), member 1)
- Il4 (interleukin 4)
- Kitl (kit ligand)
- Kcne2 (potassium voltage-gated channel, Isk-related subfamily, gene 2)
- Prkdc (protein kinase, DNA activated, catalytic polypeptide)
- Gkn2 (gastrokine 2)
- Il6st (interleukin 6 signal transducer)
